AKAP2
Homo sapiens, Harmonizome dataset Pathway Commons Protein-Protein Interactions

A kinase (PRKA) anchor protein 2. The protein encoded by this gene binds to the regulatory subunit of protein kinase A and is found associated with the actin cytoskeleton. The encoded protein mediates signals carried by cAMP and may be involved in creating polarity in certain signaling processes. Three transcript variants encoding different isoforms have been found for this gene. [provided by RefSeq, Mar 2011] (NCBI Entrez Gene Database, 11217)

Link: http://www.ncbi.nlm.nih.gov/gene/11217
Set type: interacting protein
Association: protein-protein associations from low-throughput or high-throughput protein-protein interaction data
Measurement: association by data aggregation

Genes (194):
AAR2, ACTB, ACTR3, AKAP1, AKAP11, AKAP19, AKAP5, AKAP7, AKAP9, ALB, ANAPC1, ANAPC2, ANAPC4, ANAPC7, ANXA4, ANXA8, ANXA8L1, ARF4, ARHGEF11, BABAM1, BABAM2, BSG, CA2, CALM1, CAPZA2,
CCNA2, CCNB1, CCNB2, CCNO, CCT2, CCT3, CCT8, CDC23, CDC25C, CDC27, CDK1, CDK17, CDK5, CDK5RAP2, CDKN1B, CDKN1C, CKS1B, CKS2, CMBL, COPS5, CORO1C, CPOX, CPS1, CRK, CSTF2,
CUL1, CUL2, CUL3, CUL4A, CUL4B, DAPK1, DCAF7, DDB1, DDB2, DDX1, DDX5, DYNC1H1, DYNLL1, DYRK1A, EEF1A1, EFTUD2, EIF4A1, ELAVL1, ESPL1, EZR, FAM120A, FASN, FBXO46, FLNA, FOLR1,
FUS, GAPDH, GCDH, GDI2, GNAI2, GNB1, GNB2, GNB4, GPR161, GRB2, GSTP1, HADH, HNRNPA0, HNRNPA1, HNRNPA1L2, HNRNPD, HNRNPDL, HNRNPR, HNRNPU, HNRNPUL1, HSP90AA1, HSP90AB1, HSPA1B, HSPA1L, HSPA6,
HSPA8, HSPB1, HSPD1, IDE, ILF3, IQGAP1, KIF24, KIF5B, KLHL42, LDHA, LDHB, LIN7C, LRCH2, MAD1L1, MAP2, MAPRE1, MISP, MPDZ, MYH10, MYH9, NCK1, NEXN, NME2, NSUN2, NXPE4,
PALS1, PATJ, PDE4DIP, PDLIM7, PGK1, PHGDH, PIH1D1, PIK3R1, PKM, PKMYT1, PLCG1, PPIA, PPL, PPP1CA, PPP1R12A, PRDX1, PRKACA, PRKACB, PRKACG, PRKAR1A, PRKAR1B, PRKAR2A, PRKAR2B, PRKG1, PRPF8,
PTGR3, PYCR2, RBX1, RPL13, RPL18, RPL4, RPP38, RPS13, RPS16, RPS18, RPS2, RPS3, RPS4X, RTCB, SART3, SERPINB5, SKP1, SKP2, SNRNP200, SNRNP40, SPECC1, SPRR2A, SPRR2B, SPRR2E, SPTBN2,
SRC, SSBP1, SVIL, SYNCRIP, TFG, TJP1, TMOD3, TRIM29, TUBA1A, TUBB, TUBB4B, TUBB8, TYMP, UBC, VAPA, VAPB, VIM, WASHC5, WEE1
